Organism: Homo sapiens
Source: Harmonizome dataset PFOCR Pathway Figure Associations 2024
Set type: pathway
Association: protein-pathway associations extracted from figures in published literature
Measurement: association by literature curation

Genes (10):
- MDC1 (mediator of DNA damage checkpoint 1)
- ATM (ATM serine/threonine kinase)
- RAD17 (RAD17 checkpoint clamp loader component)
- ATRIP (ATR interacting protein)
- H2AX (H2A.X variant histone)
- ATR (ATR checkpoint kinase)
- HUS1 (HUS1 checkpoint clamp component)
- TOPBP1 (DNA topoisomerase II binding protein 1)
- RAD51 (RAD51 recombinase)
- RAD50 (RAD50 double strand break repair protein)

Set: PMC11263586__F5
HPV perturbs DNA damage response signalling pathway (Pathway Figure Optical Character Recognition, )
Study: PMC11263586
Link: https://pfocr.wikipathways.org/figures/PMC11263586__F5.html
